# CAMK1G (calcium/calmodulin dependent protein kinase IG)

Organism: Homo sapiens
Source: KEA3, STRING.bind library
Content: physical partners from STRING

Interacting proteins (7):
CALML4, CALM2, CALML5, CALM3, CALML6, CALM1, CALML3
